Organism: Homo sapiens
Source: Gene Ontology annotations
Aspect: molecular function
Evidence codes: EXP inferred from experiment; IEA electronic annotation

Genes annotated directly (2):
- PCYOX1 (prenylcysteine oxidase 1): enables, EXP PMID:10585463; EXP PMID:11078725; EXP PMID:12186880; IEA
- PCYOX1L (prenylcysteine oxidase 1 like): enables, IEA

GO term: farnesylcysteine lyase activity
Catalysis of the reaction: S-[(2E,6E)-farnesyl]-L-cysteine + O2 + H2O = (2-trans,6-trans)-farnesal + L-cysteine + H2O2.
Identifier: GO:0102149
Parent terms: is a prenylcysteine oxidase activity
